Organism: Candida dubliniensis CD36
Source: Gene Ontology annotations
Aspect: cellular component
Evidence codes: IEA electronic annotation

Genes annotated directly: part of, IEA (11):
HHT1, HTA1, HTA3, CSE4, HTA2, HHT2, HHF1, HHO1, CD36_03940, HHF22, HHT21

GO term: nucleosome
A complex comprised of DNA wound around a multisubunit core and associated proteins, which forms the primary packing unit of DNA into higher order structures.
Identifier: GO:0000786
Parent terms: is a protein-DNA complex; part of chromatin
